axonal spine
Rattus norvegicus, Gene Ontology annotations

A spine that originates from the axon, usually from the initial segment.

Identifier: GO:0044308
Synonyms: axon spine
Parent terms: is a neuron spine; part of axon
Aspect: cellular component
Evidence codes: IDA direct assay; IEA electronic annotation; ISO sequence orthology

Genes annotated directly (4):
- Gria1 (glutamate ionotropic receptor AMPA type subunit 1): located in, ISO
- Dbn1 (drebrin 1): located in, IDA PMID:15700273
- Slc9a6 (solute carrier family 9 member A6): located in, ISO
- Eea1 (early endosome antigen 1): located in, IEA; ISO
